# TEAD4 (TEA domain transcription factor 4) (part 1 of 5)

Organism: Homo sapiens
Source: TFLink, small- and large-scale evidence

Targets (14574):
A1BG, A1CF, A2M, A2ML1, A4GALT, AAAS, AACS, AAGAB, AAK1, AAMDC, AAMP, AANAT, AAR2, AARS1, AARS2, AARSD1, AASDH, AASDHPPT, AASS, AATF, ABCA1, ABCA10, ABCA12, ABCA2, ABCA3,
ABCA4, ABCA5, ABCA7, ABCB1, ABCB10, ABCB4, ABCB6, ABCB7, ABCB8, ABCB9, ABCC1, ABCC10, ABCC11, ABCC12, ABCC2, ABCC3, ABCC4, ABCC5, ABCC8, ABCC9, ABCD1, ABCD2, ABCD3, ABCD4, ABCE1,
ABCF1, ABCF2, ABCF3, ABCG1, ABCG8, ABHD10, ABHD11, ABHD12, ABHD12B, ABHD13, ABHD14A, ABHD14A-ACY1, ABHD14B, ABHD15, ABHD16A, ABHD17A, ABHD17B, ABHD17C, ABHD18, ABHD2, ABHD3, ABHD4, ABHD5, ABHD6, ABHD8,
ABI1, ABI2, ABI3, ABITRAM, ABL1, ABL2, ABLIM1, ABLIM2, ABLIM3, ABR, ABRACL, ABRAXAS1, ABRAXAS2, ABT1, ABTB1, ABTB2, ABTB3, ACAA1, ACAA2, ACACA, ACACB, ACAD10, ACAD11, ACAD8, ACAD9,
ACADM, ACADS, ACADSB, ACADVL, ACAP1, ACAP2, ACAP3, ACAT1, ACAT2, ACBD3, ACBD4, ACBD5, ACBD6, ACBD7, ACCS, ACD, ACE, ACE2, ACHE, ACIN1, ACKR1, ACKR2, ACKR4, ACLY, ACMSD,
ACO1, ACO2, ACOT1, ACOT11, ACOT12, ACOT13, ACOT2, ACOT6, ACOT7, ACOT8, ACOT9, ACOX1, ACOX2, ACOX3, ACOXL, ACP1, ACP2, ACP3, ACP5, ACP6, ACP7, ACRBP, ACSBG1, ACSF2, ACSF3,
ACSL1, ACSL3, ACSL4, ACSL5, ACSL6, ACSM1, ACSM2B, ACSM3, ACSM4, ACSS1, ACSS2, ACSS3, ACTA1, ACTA2, ACTB, ACTBL2, ACTG1, ACTL6A, ACTL6B, ACTL8, ACTL9, ACTMAP, ACTN1, ACTN2, ACTN3,
ACTN4, ACTR10, ACTR1A, ACTR1B, ACTR2, ACTR3, ACTR3B, ACTR3C, ACTR5, ACTR6, ACTR8, ACTRT3, ACVR1, ACVR1B, ACVR1C, ACVR2A, ACVR2B, ACVRL1, ACY1, ACY3, ACYP1, ACYP2, ADA, ADA2, ADAM10,
ADAM11, ADAM15, ADAM17, ADAM19, ADAM22, ADAM23, ADAM29, ADAM33, ADAM8, ADAM9, ADAMTS1, ADAMTS10, ADAMTS12, ADAMTS14, ADAMTS15, ADAMTS16, ADAMTS17, ADAMTS18, ADAMTS2, ADAMTS20, ADAMTS3, ADAMTS4, ADAMTS5, ADAMTS6, ADAMTS7,
ADAMTS9, ADAMTSL1, ADAMTSL3, ADAMTSL4, ADAMTSL5, ADAP1, ADAP2, ADAR, ADARB1, ADARB2, ADAT1, ADAT2, ADAT3, ADCK1, ADCK2, ADCK5, ADCY10, ADCY3, ADCY6, ADCY7, ADCY8, ADCY9, ADCYAP1, ADCYAP1R1, ADD1,
ADD2, ADD3, ADGB, ADGRA1, ADGRA2, ADGRA3, ADGRB1, ADGRB2, ADGRB3, ADGRD1, ADGRD2, ADGRE3, ADGRE5, ADGRF1, ADGRF2P, ADGRF3, ADGRF5, ADGRG1, ADGRG3, ADGRG5, ADGRG6, ADGRG7, ADGRL1, ADGRL2, ADGRL3,
ADGRL4, ADGRV1, ADH1B, ADH4, ADH5, ADHFE1, ADI1, ADIPOQ, ADIPOR1, ADIPOR2, ADIRF, ADISSP, ADK, ADM, ADNP, ADNP2, ADO, ADORA1, ADORA2A, ADORA2B, ADORA3, ADPGK, ADPRH, ADPRHL1, ADPRM,
ADPRS, ADRA1A, ADRA1D, ADRA2A, ADRA2B, ADRB1, ADRB2, ADRM1, ADSL, ADSS1, ADSS2, ADTRP, AEBP2, AEN, AFAP1, AFAP1L1, AFAP1L2, AFDN, AFF1, AFF3, AFF4, AFG1L, AFG2A, AFG2B, AFG3L2,
AFM, AFMID, AFP, AFTPH, AGA, AGAP1, AGAP2, AGAP3, AGAP4, AGAP6, AGBL2, AGBL3, AGBL4, AGBL5, AGER, AGFG1, AGFG2, AGGF1, AGK, AGL, AGMO, AGO1, AGO2, AGO3, AGO4,
AGPAT1, AGPAT2, AGPAT3, AGPAT4, AGPAT5, AGPS, AGRN, AGTPBP1, AGTR1, AGTRAP, AHCTF1, AHCY, AHCYL1, AHCYL2, AHDC1, AHI1, AHNAK, AHNAK2, AHR, AHRR, AHSA1, AHSA2P, AHSG, AHSP, AIDA,
AIF1, AIF1L, AIFM1, AIFM2, AIG1, AIM2, AIMP1, AIMP2, AIP, AIRIM, AJAP1, AJM1, AJUBA, AK1, AK2, AK3, AK4, AK5, AK6, AK7, AK8, AK9, AKAP1, AKAP10, AKAP11,
AKAP12, AKAP13, AKAP17A, AKAP19, AKAP3, AKAP4, AKAP5, AKAP6, AKAP7, AKAP8, AKAP8L, AKAP9, AKIP1, AKIRIN1, AKIRIN2, AKNA, AKNAD1, AKR1A1, AKR1B1, AKR1B10, AKR1B15, AKR1C1, AKR1C3, AKR1D1, AKR1E2,
AKR7A2, AKT1, AKT1S1, AKT2, AKT3, AKTIP, ALAD, ALAS1, ALAS2, ALB, ALCAM, ALDH16A1, ALDH18A1, ALDH1A1, ALDH1A2, ALDH1A3, ALDH1B1, ALDH1L1, ALDH1L2, ALDH2, ALDH3A1, ALDH3A2, ALDH3B1, ALDH3B2, ALDH4A1,
ALDH5A1, ALDH6A1, ALDH7A1, ALDH8A1, ALDH9A1, ALDOA, ALDOC, ALG1, ALG10, ALG10B, ALG11, ALG12, ALG13, ALG14, ALG2, ALG3, ALG5, ALG6, ALG8, ALG9, ALK, ALKAL2, ALKBH1, ALKBH2, ALKBH3,
ALKBH4, ALKBH5, ALKBH6, ALKBH7, ALKBH8, ALMS1, ALOX12, ALOX12B, ALOX15, ALOX5, ALOX5AP, ALOXE3, ALPK1, ALPK2, ALPL, ALPP, ALS2, ALS2CL, ALX1, ALX3, ALX4, ALYREF, AMACR, AMBRA1, AMD1,
AMDHD1, AMDHD2, AMER1, AMER3, AMFR, AMHR2, AMIGO2, AMIGO3, AMMECR1L, AMN1, AMOTL1, AMOTL2, AMPD2, AMPD3, AMT, AMZ1, AMZ2, ANAPC1, ANAPC10, ANAPC11, ANAPC13, ANAPC15, ANAPC16, ANAPC2, ANAPC4,
ANAPC5, ANAPC7, ANG, ANGEL1, ANGEL2, ANGPT1, ANGPTL1, ANGPTL2, ANGPTL4, ANGPTL6, ANGPTL8, ANK1, ANK2, ANK3, ANKAR, ANKDD1A, ANKDD1B, ANKEF1, ANKFN1, ANKFY1, ANKH, ANKHD1, ANKHD1-EIF4EBP3, ANKIB1, ANKLE1,
ANKLE2, ANKMY1, ANKMY2, ANKRA2, ANKRD1, ANKRD10, ANKRD11, ANKRD12, ANKRD13A, ANKRD13B, ANKRD13C, ANKRD13C-DT, ANKRD13D, ANKRD16, ANKRD17, ANKRD18A, ANKRD18B, ANKRD2, ANKRD20A4P, ANKRD22, ANKRD23, ANKRD24, ANKRD27, ANKRD28, ANKRD29,
ANKRD31, ANKRD33, ANKRD33B, ANKRD34A, ANKRD34B, ANKRD35, ANKRD36, ANKRD36B, ANKRD37, ANKRD39, ANKRD40, ANKRD42, ANKRD44, ANKRD45, ANKRD46, ANKRD49, ANKRD50, ANKRD52, ANKRD53, ANKRD54, ANKRD55, ANKRD6, ANKRD60, ANKRD63, ANKRD65,
ANKRD9, ANKS1A, ANKS1B, ANKS3, ANKS4B, ANKS6, ANKUB1, ANKZF1, ANLN, ANO1, ANO10, ANO2, ANO3, ANO4, ANO5, ANO6, ANO7, ANO8, ANO9, ANP32A, ANP32B, ANP32E, ANPEP, ANTKMT, ANTXR1,
ANTXR2, ANXA1, ANXA11, ANXA13, ANXA2, ANXA2R, ANXA3, ANXA4, ANXA5, ANXA6, ANXA7, ANXA9, AOC1, AOC3, AOPEP, AOX1, AP1AR, AP1B1, AP1G1, AP1G2, AP1M1, AP1M2, AP1S1, AP1S2, AP1S3,
AP2A1, AP2A2, AP2B1, AP2M1, AP2S1, AP3B1, AP3B2, AP3D1, AP3M1, AP3M2, AP3S1, AP3S2, AP4B1, AP4E1, AP4M1, AP4S1, AP5B1, AP5M1, AP5S1, AP5Z1, APAF1, APBA1, APBA2, APBA3, APBB1,
APBB1IP, APBB2, APBB3, APC, APC2, APCDD1L, APEH, APELA, APEX1, APEX2, APH1A, APH1B, API5, APIP, APLF, APLN, APLNR, APLP1, APLP2, APMAP, APOA1, APOA2, APOA5, APOB, APOBEC1,
APOBEC3B, APOBEC3C, APOBEC3D, APOBEC4, APOBR, APOC1, APOC2, APOC3, APOD, APOE, APOF, APOH, APOL1, APOL2, APOLD1, APOM, APOO, APOOL, APP, APPBP2, APPL1, APPL2, APRT, APTX, AQP1,
AQP10, AQP11, AQP3, AQP5, AQP6, AQP8, AQR, ARAF, ARAP1, ARAP2, ARAP3, ARB2A, ARC, ARCN1, AREG, AREL1, ARF1, ARF3, ARF4, ARF5, ARF6, ARFGAP1, ARFGAP2, ARFGEF1, ARFGEF2,
ARFGEF3, ARFIP1, ARFIP2, ARFRP1, ARG1, ARG2, ARGLU1, ARHGAP1, ARHGAP10, ARHGAP11B, ARHGAP12, ARHGAP15, ARHGAP17, ARHGAP18, ARHGAP19, ARHGAP20, ARHGAP21, ARHGAP22, ARHGAP23, ARHGAP24, ARHGAP25, ARHGAP26, ARHGAP27, ARHGAP28, ARHGAP29,
ARHGAP30, ARHGAP31, ARHGAP32, ARHGAP33, ARHGAP35, ARHGAP36, ARHGAP4, ARHGAP40, ARHGAP42, ARHGAP44, ARHGAP45, ARHGAP5, ARHGAP6, ARHGAP8, ARHGDIA, ARHGDIB, ARHGEF1, ARHGEF10, ARHGEF10L, ARHGEF11, ARHGEF12, ARHGEF15, ARHGEF16, ARHGEF17, ARHGEF19,
ARHGEF2, ARHGEF25, ARHGEF26, ARHGEF28, ARHGEF3, ARHGEF37, ARHGEF39, ARHGEF4, ARHGEF40, ARHGEF6, ARHGEF7, ARID1A, ARID1B, ARID2, ARID3A, ARID3B, ARID4A, ARID4B, ARID5A, ARID5B, ARIH1, ARIH2, ARIH2OS, ARK2C, ARK2N,
ARL1, ARL10, ARL11, ARL14, ARL14EP, ARL14EPL, ARL15, ARL16, ARL2, ARL2-SNX15, ARL2BP, ARL3, ARL4A, ARL4D, ARL5A, ARL5B, ARL6, ARL6IP1, ARL6IP4, ARL6IP5, ARL6IP6, ARL8A, ARL8B, ARMC1, ARMC10,
ARMC12, ARMC5, ARMC6, ARMC7, ARMC9, ARMCX1, ARMCX4, ARMCX5, ARMH1, ARMH2, ARMH3, ARMH4, ARNT, ARNT2, ARPC1A, ARPC1B, ARPC2, ARPC3, ARPC4, ARPC4-TTLL3, ARPC5, ARPC5L, ARPIN, ARPIN-AP3S2, ARPP19,
ARPP21, ARRB1, ARRB2, ARRDC1, ARRDC2, ARRDC3, ARRDC4, ARRDC5, ARSA, ARSB, ARSD, ARSF, ARSI, ARSJ, ARSK, ART1, ART3, ART4, ART5, ARTN, ARV1, ARVCF, ARX, ASAH1, ASAH2,
ASAH2B, ASAP1, ASAP2, ASAP3, ASB1, ASB12, ASB13, ASB16, ASB2, ASB3, ASB4, ASB6, ASB7, ASB8, ASB9, ASCC1, ASCC2, ASCC3, ASCL2, ASDURF, ASF1A, ASF1B, ASGR1, ASH1L, ASH2L,
ASIC1, ASIC2, ASIC3, ASIC4, ASL, ASMTL, ASNS, ASNSD1, ASPH, ASPHD1, ASPHD2, ASPM, ASPNAT, ASPSCR1, ASRGL1, ASS1, ASTL, ASTN1, ASTN2, ASXL1, ASXL2, ASXL3, ATAD1, ATAD2, ATAD2B,
ATAD3A, ATAD3B, ATAD5, ATAT1, ATCAY, ATE1, ATF1, ATF2, ATF3, ATF4, ATF5, ATF6, ATF6B, ATF7, ATF7-NPFF, ATF7IP, ATF7IP2, ATG10, ATG101, ATG12, ATG13, ATG14, ATG16L1, ATG16L2, ATG2A,
ATG2B, ATG3, ATG4A, ATG4B, ATG4C, ATG4D, ATG5, ATG7, ATG9A, ATG9B, ATIC, ATL1, ATL2, ATL3, ATM, ATMIN, ATN1, ATOH1, ATOH8, ATOSA, ATOSB, ATOX1, ATP10A, ATP10B, ATP10D,
ATP11A, ATP11B, ATP13A1, ATP13A2, ATP13A3, ATP13A4, ATP13A5, ATP1A1, ATP1A2, ATP1A3, ATP1B1, ATP1B2, ATP1B3, ATP23, ATP2A1, ATP2A2, ATP2A3, ATP2B1, ATP2B2, ATP2B3, ATP2B4, ATP2C1, ATP2C2, ATP4A, ATP5F1A,
ATP5F1B, ATP5F1C, ATP5F1D, ATP5F1E, ATP5IF1, ATP5MC1, ATP5MC2, ATP5MC3, ATP5ME, ATP5MF, ATP5MF-PTCD1, ATP5MG, ATP5MGL, ATP5MJ, ATP5MK, ATP5PB, ATP5PD, ATP5PF, ATP6AP1, ATP6AP1L, ATP6AP2, ATP6V0A1, ATP6V0A2, ATP6V0B, ATP6V0C,
ATP6V0D1, ATP6V0D2, ATP6V0E1, ATP6V0E2, ATP6V1A, ATP6V1B1, ATP6V1B2, ATP6V1C1, ATP6V1C2, ATP6V1D, ATP6V1E1, ATP6V1E2, ATP6V1F, ATP6V1G1, ATP6V1G2, ATP6V1G2-DDX39B, ATP6V1H, ATP7A, ATP7B, ATP8A1, ATP8A2, ATP8B1, ATP8B2, ATP8B3, ATP8B4,
ATP9B, ATPAF1, ATPAF2, ATPSCKMT, ATR, ATRAID, ATRIP, ATRN, ATRX, ATXN1, ATXN10, ATXN1L, ATXN2, ATXN2L, ATXN3, ATXN7, ATXN7L1, ATXN7L3, ATXN7L3B, AUH, AUNIP, AUP1, AURKA, AURKAIP1, AURKB,
AUTS2, AVIL, AVL9, AVP, AVPI1, AVPR1A, AVPR1B, AVPR2, AXDND1, AXIN1, AXIN2, AXL, AZI2, AZIN1, AZIN2, AZU1, B2M, B3GALNT1, B3GALNT2, B3GALT2, B3GALT4, B3GALT5, B3GALT6, B3GAT1, B3GAT2,
B3GAT3, B3GLCT, B3GNT2, B3GNT4, B3GNT5, B3GNT6, B4GALNT1, B4GALNT3, B4GALT1, B4GALT2, B4GALT3, B4GALT4, B4GALT5, B4GALT7, B4GAT1, B9D1, B9D2, BAALC, BAAT, BABAM1, BABAM2, BACE1, BACE2, BACH1, BACH2,
BAD, BAG1, BAG2, BAG3, BAG4, BAG5, BAG6, BAHCC1, BAHD1, BAIAP2, BAIAP2L1, BAIAP3, BAK1, BAMBI, BANF1, BANK1, BANP, BAP1, BAP18, BARD1, BARHL1, BARHL2, BASP1, BATF, BATF2,
BATF3, BAX, BAZ1B, BAZ2A, BAZ2B, BBC3, BBIP1, BBLN, BBOF1, BBOX1, BBS1, BBS10, BBS12, BBS2, BBS4, BBS5, BBS7, BBS9, BBX, BCAM, BCAN, BCAP29, BCAP31, BCAR1, BCAR3,
BCAS1, BCAS2, BCAS3, BCAS4, BCAT1, BCAT2, BCCIP, BCDIN3D, BCKDHA, BCKDHB, BCKDK, BCL10, BCL11A, BCL11B, BCL2, BCL2A1, BCL2L1, BCL2L11, BCL2L12, BCL2L13, BCL2L14, BCL2L15, BCL2L2, BCL3, BCL6,
BCL6B, BCL7A, BCL7B, BCL7C, BCL9, BCL9L, BCLAF1, BCO2, BCOR, BCR, BCS1L, BDH1, BDH2, BDKRB1, BDKRB2, BDNF, BDP1, BEAN1, BECN1, BEGAIN, BEND3, BEND6, BEND7, BEST1, BEST2,
BEST3, BET1, BET1L, BEX1, BEX3, BEX4, BFAR, BFSP1, BFSP2, BGN, BHLHA15, BHLHA9, BHLHE23, BHLHE40, BHLHE41, BHMT, BICC1, BICD1, BICD2, BICDL1, BICRA, BICRAL, BIK, BIN1, BIN2,
BIN3, BIRC2, BIRC3, BIRC5, BIRC6, BIVM, BIVM-ERCC5, BKGD, BLCAP, BLID, BLM, BLMH, BLOC1S1, BLOC1S2, BLOC1S3, BLOC1S4, BLOC1S5, BLOC1S5-TXNDC5, BLOC1S6, BLTP1, BLTP2, BLTP3A, BLTP3B, BLVRA, BLVRB,
BLZF1, BMAL2, BMERB1, BMF, BMI1, BMP1, BMP2K, BMP4, BMP6, BMP7, BMP8A, BMP8B, BMPER, BMPR1A, BMPR1B, BMPR2, BMS1, BMX, BNC1, BNC2, BNIP1, BNIP2, BNIP3, BNIP3L, BOC,
BOD1, BOD1L1, BOD1L2, BOLA1, BOLA3, BOP1, BORA, BORCS5, BORCS6, BORCS7, BORCS7-ASMT, BORCS8, BPGM, BPHL, BPI, BPIFA3, BPIFB2, BPIFB4, BPNT1, BPNT2, BPTF, BRAF, BRAP, BRAT1, BRCA1,
BRCA2, BRCC3, BRD1, BRD10, BRD2, BRD3, BRD3OS, BRD4, BRD7, BRD8, BRD9, BRF1, BRF2, BRI3, BRI3BP, BRICD5, BRINP1, BRINP2, BRINP3, BRIP1, BRIX1, BRK1, BRME1, BRMS1, BRMS1L,
BROX, BRPF1, BRPF3, BRSK1, BRSK2, BRWD1, BRWD3, BSCL2, BSDC1, BSG, BSND, BSPRY, BST2, BSX, BTAF1, BTBD1, BTBD10, BTBD16, BTBD19, BTBD2, BTBD3, BTBD6, BTBD7, BTC, BTD,
BTF3, BTF3L4, BTG1, BTG2, BTG3, BTG4, BTK, BTN2A1, BTN2A2, BTN3A1, BTN3A3, BTNL8, BTRC, BUB1, BUB1B, BUB3, BUD13, BUD23, BUD31, BYSL, BZW1, BZW2, C10orf105, C10orf143, C10orf53,
C10orf67, C10orf71, C10orf90, C11orf16, C11orf21, C11orf24, C11orf52, C11orf65, C11orf68, C11orf71, C11orf86, C11orf91, C11orf96, C11orf97, C11orf98, C12orf42, C12orf43, C12orf57, C12orf60, C12orf71, C12orf76, C14orf119, C14orf180, C14orf39, C14orf93,
C15orf40, C15orf61, C15orf62, C16orf46, C16orf86, C16orf89, C16orf95, C16orf96, C17orf100, C17orf113, C17orf58, C17orf75, C18orf21, C18orf32, C18orf54, C19orf12, C19orf25, C19orf33, C19orf38, C19orf44, C19orf47, C19orf48P, C19orf53, C19orf73, C19orf81,
C19orf84, C19orf85, C1D, C1GALT1C1, C1orf105, C1orf116, C1orf122, C1orf159, C1orf167, C1orf174, C1orf185, C1orf198, C1orf21, C1orf216, C1orf232, C1orf50, C1orf52, C1orf53, C1orf74, C1orf87, C1orf94, C1QBP, C1QL1, C1QL2, C1QL4,
C1QTNF2, C1QTNF6, C1QTNF9, C1R, C1RL, C1S, C2, C20orf141, C20orf203, C20orf96, C21orf58, C21orf91, C22orf31, C22orf39, C22orf46P, C2CD2, C2CD2L, C2CD3, C2CD4A, C2CD4C, C2CD5, C2orf15, C2orf42, C2orf68, C2orf69,
C2orf72, C2orf76, C2orf80, C2orf81, C2orf92, C3AR1, C3orf18, C3orf36, C3orf38, C3orf52, C3orf62, C3orf80, C3orf85, C3orf86P, C4BPB, C4orf33, C4orf36, C4orf46, C4orf50, C4orf51, C5, C5AR1, C5AR2, C5orf15, C5orf22,
C5orf24, C5orf34, C5orf46, C5orf47, C5orf63, C6, C6orf118, C6orf120, C6orf132, C6orf141, C6orf15, C6orf163, C6orf47, C6orf52, C6orf58, C6orf62, C6orf89, C7, C7orf25, C8A, C8B, C8G, C8orf33, C8orf34, C8orf44,
C8orf48, C8orf58, C8orf76, C8orf82, C8orf88, C9, C9orf40, C9orf43, C9orf72, C9orf78, C9orf85, CA1, CA10, CA11, CA12, CA13, CA14, CA2, CA3, CA4, CA5B, CA6, CA8, CAAP1, CAB39,
CAB39L, CABCOCO1, CABIN1, CABLES1, CABLES2, CABP1, CABP5, CACFD1, CACHD1, CACNA1A, CACNA1C, CACNA1D, CACNA1F, CACNA1G, CACNA1H, CACNA1S, CACNA2D1, CACNA2D3, CACNA2D4, CACNB1, CACNB2, CACNB3, CACNG2, CACNG4, CACNG5,
CACTIN, CACUL1, CACYBP, CAD, CADM1, CADM2, CADM3, CADM4, CADPS, CADPS2, CAGE1, CALB1, CALB2, CALCA, CALCB, CALCOCO1, CALCOCO2, CALCR, CALCRL, CALD1, CALHM4, CALHM5, CALHM6, CALM1, CALM2,
CALM3, CALML3, CALML4, CALR, CALR3, CALU, CALY, CAMK1, CAMK1D, CAMK1G, CAMK2D, CAMK2G, CAMK2N1, CAMK2N2, CAMK4, CAMKK1, CAMKK2, CAMKMT, CAMLG, CAMSAP1, CAMSAP2, CAMTA1, CAMTA2, CAND1, CAND2,
CANT1, CANX, CAP1, CAP2, CAPG, CAPN10, CAPN11, CAPN12, CAPN14, CAPN15, CAPN2, CAPN5, CAPN6, CAPN7, CAPN8, CAPNS1, CAPRIN1, CAPRIN2, CAPS, CAPS2, CAPZA1, CAPZA2, CAPZB, CARD10, CARD11,
CARD14, CARD19, CARD6, CARD8, CARD9, CARF, CARHSP1, CARINH, CARM1, CARMIL1, CARMIL2, CARNMT1, CARS1, CARS2, CASC3, CASD1, CASK, CASKIN2, CASP10, CASP2, CASP3, CASP4, CASP6, CASP7, CASP8,
CASP9, CASQ1, CASS4, CAST, CASTOR1, CASTOR3P, CASZ1, CAT, CATIP, CATSPER1, CATSPER4, CATSPERD, CATSPERE, CATSPERG, CAV1, CAV2, CAVIN1, CAVIN2, CAVIN3, CBARP, CBFA2T2, CBFA2T3, CBFB, CBL, CBLB,
CBLC, CBLL1, CBLN3, CBR4, CBX1, CBX2, CBX3, CBX4, CBX5, CBX6, CBX7, CBX8, CBY1, CC2D1A, CC2D1B, CC2D2A, CC2D2B, CCAR1, CCAR2, CCBE1, CCDC102A, CCDC102B, CCDC106, CCDC107, CCDC110,
CCDC112, CCDC116, CCDC117, CCDC12, CCDC121, CCDC122, CCDC124, CCDC125, CCDC126, CCDC13, CCDC134, CCDC136, CCDC137, CCDC138, CCDC14, CCDC140, CCDC141, CCDC142, CCDC148, CCDC149, CCDC15, CCDC150, CCDC152, CCDC157, CCDC159,
CCDC163, CCDC167, CCDC169, CCDC17, CCDC170, CCDC171, CCDC172, CCDC174, CCDC175, CCDC177, CCDC18, CCDC180, CCDC181, CCDC182, CCDC183, CCDC184, CCDC185, CCDC190, CCDC191, CCDC192, CCDC194, CCDC196, CCDC197, CCDC198, CCDC22,
CCDC24, CCDC25, CCDC27, CCDC28A, CCDC28A-AS1, CCDC28B, CCDC3, CCDC30, CCDC33, CCDC38, CCDC39, CCDC40, CCDC42, CCDC43, CCDC47, CCDC50, CCDC51, CCDC57, CCDC59, CCDC6, CCDC60, CCDC61, CCDC62, CCDC63, CCDC66,
CCDC69, CCDC7, CCDC70, CCDC71, CCDC71L, CCDC74A, CCDC74B, CCDC77, CCDC78, CCDC8, CCDC80, CCDC82, CCDC83, CCDC85A, CCDC85B, CCDC85C, CCDC86, CCDC87, CCDC88A, CCDC88B, CCDC88C, CCDC89, CCDC9, CCDC90B, CCDC91,
CCDC92, CCDC93, CCDC97, CCDC9B, CCHCR1, CCIN, CCK, CCKAR, CCKBR, CCL2, CCL20, CCL24, CCL25, CCL26, CCL27, CCL28, CCL5, CCL8, CCM2, CCN1, CCN2, CCN5, CCNA1, CCNA2, CCNB1,
CCNB1IP1, CCNB2, CCNB3, CCNC, CCND1, CCND2, CCND3, CCNDBP1, CCNE1, CCNE2, CCNF, CCNG1, CCNG2, CCNH, CCNI, CCNI2, CCNJ, CCNJL, CCNK, CCNL1, CCNL2, CCNO, CCNP, CCNQ, CCNT1,
CCNT2, CCNY, CCNYL1, CCP110, CCPG1, CCR1, CCR10, CCR2, CCR3, CCR4, CCR6, CCRL2, CCS, CCSAP, CCSER1, CCSER2, CCT2, CCT4, CCT5, CCT6A, CCT6B, CCT7, CCT8, CCZ1, CCZ1B,
CD109, CD14, CD151, CD164, CD207, CD22, CD226, CD24, CD274, CD28, CD2AP, CD2BP2, CD300LB, CD300LG, CD302, CD320, CD33, CD34, CD36, CD37, CD3D, CD3G, CD4, CD40, CD46,
CD47, CD48, CD52, CD53, CD55, CD58, CD59, CD63, CD68, CD69, CD70, CD72, CD74, CD80, CD81, CD82, CD83, CD8A, CD9, CD93, CD99, CD99L2, CDADC1, CDAN1, CDC123,
CDC14A, CDC14B, CDC16, CDC20, CDC23, CDC25A, CDC25B, CDC25C, CDC26, CDC27, CDC37, CDC37L1, CDC40, CDC42, CDC42BPA, CDC42BPG, CDC42EP1, CDC42EP2, CDC42EP3, CDC42EP4, CDC42EP5, CDC42SE1, CDC42SE2, CDC45, CDC50A,
CDC5L, CDC6, CDC7, CDC73, CDCA2, CDCA3, CDCA4, CDCA5, CDCA7, CDCA7L, CDCA8, CDCP1, CDCP2, CDH1, CDH10, CDH11, CDH17, CDH18, CDH2, CDH20, CDH22, CDH23, CDH24, CDH3, CDH6,
CDH7, CDH8, CDHR1, CDHR2, CDHR3, CDIN1, CDIP1, CDIPT, CDK1, CDK10, CDK11A, CDK11B, CDK12, CDK13, CDK14, CDK15, CDK16, CDK17, CDK18, CDK19, CDK2, CDK20, CDK2AP1, CDK2AP2, CDK3,
CDK4, CDK5, CDK5R1, CDK5RAP1, CDK5RAP2, CDK5RAP3, CDK6, CDK7, CDK8, CDK9, CDKAL1, CDKL1, CDKL2, CDKL3, CDKL4, CDKL5, CDKN1A, CDKN1B, CDKN1C, CDKN2A, CDKN2AIP, CDKN2B, CDKN2C, CDKN2D, CDKN3,
CDNF, CDO1, CDON, CDPF1, CDR2, CDR2L, CDRT4, CDS1, CDS2, CDT1, CDV3, CDX2, CDYL, CEACAM1, CEACAM19, CEACAM21, CEBPA, CEBPB, CEBPD, CEBPE, CEBPG, CEBPZ, CEBPZOS, CECR2, CEL,
CELA2A, CELA2B, CELF1, CELF2, CELF3, CELF4, CELF5, CELF6, CELSR1, CELSR2, CELSR3, CEMIP2, CEMP1, CENATAC, CENPA, CENPB, CENPBD1P, CENPC, CENPE, CENPF, CENPH, CENPI, CENPK, CENPL, CENPM,
CENPN, CENPO, CENPP, CENPQ, CENPS, CENPS-CORT, CENPT, CENPU, CENPV, CENPW, CEP104, CEP112, CEP120, CEP126, CEP128, CEP131, CEP135, CEP15, CEP162, CEP164, CEP170, CEP170B, CEP19, CEP192, CEP250,
CEP290, CEP295, CEP295NL, CEP350, CEP43, CEP44, CEP55, CEP57, CEP57L1, CEP63, CEP68, CEP70, CEP76, CEP78, CEP83, CEP85, CEP85L, CEP89, CEP95, CEPT1, CER1, CERCAM, CERKL, CERS1, CERS2,
CERS4, CERS5, CERT1, CES2, CES3, CETN1, CETN2, CETN3, CFAP100, CFAP107, CFAP119, CFAP144, CFAP157, CFAP161, CFAP20, CFAP206, CFAP20DC, CFAP210, CFAP221, CFAP251, CFAP276, CFAP298, CFAP298-TCP10L, CFAP299, CFAP300,
CFAP36, CFAP410, CFAP418, CFAP43, CFAP44, CFAP45, CFAP52, CFAP53, CFAP54, CFAP57, CFAP58, CFAP61, CFAP65, CFAP68, CFAP69, CFAP70, CFAP73, CFAP74, CFAP77, CFAP90, CFAP91, CFAP92, CFAP95, CFAP96, CFAP97,
CFAP97D1, CFAP99, CFB, CFDP1, CFH, CFI, CFL1, CFL2, CFLAR, CFP, CGB1, CGB2, CGB7, CGGBP1, CGN, CGNL1, CGREF1, CGRRF1, CHAC1, CHAC2, CHAF1A, CHAF1B, CHAMP1, CHAT, CHCHD1,
CHCHD10, CHCHD2, CHCHD3, CHCHD4, CHCHD5, CHCHD6, CHCHD7, CHCT1, CHD1, CHD1L, CHD2, CHD3, CHD4, CHD5, CHD6, CHD7, CHD8, CHD9, CHDH, CHEK1, CHEK2, CHERP, CHFR, CHI3L2, CHIC1,
CHIC2, CHID1, CHKA, CHKB, CHKB-CPT1B, CHLSN, CHM, CHML, CHMP1A, CHMP1B, CHMP2A, CHMP3, CHMP4A, CHMP4B, CHMP4C, CHMP5, CHMP6, CHMP7, CHN1, CHN2, CHODL, CHP1, CHP2, CHPF, CHPF2,
CHPT1, CHRAC1, CHRDL2, CHRM1, CHRM3, CHRNA1, CHRNA2, CHRNA3, CHRNA4, CHRNA5, CHRNA7, CHRNA9, CHRNB1, CHRNB2, CHRNB4, CHRNE, CHRNG, CHST11, CHST13, CHST14, CHST15, CHST2, CHST3, CHST4, CHST6,
CHST8, CHST9, CHSY1, CHSY3, CHTF18, CHTF8, CHTOP, CHUK, CHURC1, CHURC1-FNTB, CIAO1, CIAO2A, CIAO2B, CIAO3, CIAPIN1, CIART, CIB1, CIB2, CIB4, CIBAR1, CIC, CILK1, CILP, CIMAP1B, CIMAP3,
CIMIP2C, CIMIP4, CIMIP5, CIMIP6, CINP, CIP2A, CIPC, CIRBP, CIROP, CIROZ, CIRSR, CISD1, CISD2, CISD3, CISH, CIT, CITED1, CITED2, CITED4, CIZ1, CKAP2, CKAP2L, CKAP5, CKB, CKLF,
CKLF-CMTM1, CKS1B, CKS2, CLASP1, CLASP2, CLASRP, CLCA1, CLCC1, CLCF1, CLCN2, CLCN3, CLCN4, CLCN5, CLCN6, CLCN7, CLCNKA, CLDN1, CLDN12, CLDN14, CLDN15, CLDN16, CLDN19, CLDN2, CLDN22, CLDN23,
CLDN25, CLDN3, CLDN4, CLDN6, CLDN7, CLDN9, CLDND1, CLDND2, CLEC10A, CLEC14A, CLEC16A, CLEC17A, CLEC19A, CLEC1A, CLEC20A, CLEC2D, CLEC3A, CLEC6A, CLEC9A, CLGN, CLHC1, CLIC1, CLIC2, CLIC3, CLIC4,
CLINT1, CLIP1, CLIP2, CLIP4, CLK1, CLK2, CLK3, CLK4, CLMB, CLMN, CLMP, CLN3, CLN6, CLN8, CLNK, CLNS1A, CLOCK, CLP1, CLPB, CLPP, CLPS, CLPSL1, CLPSL2, CLPTM1, CLPTM1L,
CLPX, CLSPN, CLSTN3, CLTA, CLTB, CLTC, CLTCL1, CLU, CLUH, CLUL1, CLVS1, CLVS2, CLXN, CLYBL, CMBL, CMC1, CMC2, CMC4, CMIP, CMKLR1, CMKLR2, CMPK1, CMPK2, CMSS1, CMTM2,
CMTM3, CMTM4, CMTM5, CMTM7, CMTM8, CMTR1, CMTR2, CNBD2, CNBP, CNDP2, CNGA1, CNGA3, CNGA4, CNIH1, CNIH2, CNIH3, CNIH4, CNKSR1, CNKSR2, CNKSR3, CNMD, CNN1, CNN2, CNN3, CNNM2,
CNNM3, CNNM4, CNOT1, CNOT10, CNOT11, CNOT12, CNOT2, CNOT3, CNOT4, CNOT6, CNOT6L, CNOT7, CNOT8, CNOT9, CNP, CNPPD1, CNPY2, CNPY3, CNPY4, CNRIP1, CNST, CNTD1, CNTFR, CNTLN, CNTN1,
CNTN3, CNTN4, CNTN6, CNTNAP1, CNTNAP2, CNTNAP4, CNTNAP5, CNTRL, COA1, COA3, COA4, COA5, COA6, COA7, COA8, COASY, COBLL1, COCH, COG1, COG2, COG3, COG4, COG5, COG7, COG8,
COIL, COL11A2, COL12A1, COL13A1, COL15A1, COL16A1, COL18A1, COL19A1, COL1A1, COL1A2, COL20A1, COL21A1, COL22A1, COL23A1, COL25A1, COL27A1, COL28A1, COL3A1, COL4A1, COL4A2, COL4A3, COL4A4, COL4A5, COL4A6, COL5A1,
COL6A1, COL6A3, COL6A5, COL7A1, COL8A2, COL9A1, COL9A2, COL9A3, COLEC10, COLEC11, COLGALT1, COLGALT2, COLQ, COMMD1, COMMD10, COMMD2, COMMD3, COMMD3-BMI1, COMMD4, COMMD6, COMMD7, COMMD8, COMMD9, COMT, COMTD1,
COP1, COPA, COPB1, COPB2, COPE, COPG1, COPG2, COPRS, COPS2, COPS3, COPS4, COPS5, COPS6, COPS7A, COPS7B, COPS8, COPS9, COPZ1, COPZ2, COQ10B, COQ2, COQ3, COQ4, COQ5, COQ6,
COQ7, COQ8A, COQ8B, COQ9, CORIN, CORO1A, CORO1B, CORO1C, CORO2A, CORO2B, CORO6, CORO7, CORO7-PAM16, COTL1, COX10, COX11, COX14, COX15, COX16, COX17, COX18, COX19, COX20, COX4I1, COX5A,
COX5B, COX6A1, COX6B1, COX6C, COX7A2, COX7A2L, COX7B, COX7C, COX8A, COXFA4, COXFA4L2, COXFA4L3, CP, CPA3, CPA4, CPAP, CPB2, CPD, CPE, CPEB1, CPEB2, CPEB3, CPEB4, CPED1, CPLANE2,
CPLX1, CPLX2, CPLX3, CPM, CPN2, CPNE1, CPNE2, CPNE3, CPNE4, CPNE5, CPNE7, CPNE8, CPNE9, CPOX, CPPED1, CPQ, CPS1, CPSF1, CPSF2, CPSF3, CPSF4, CPSF4L, CPSF6, CPSF7, CPT1A,
CPT1B, CPT1C, CPTP, CPVL, CPXM1, CPXM2, CPZ, CR1, CR1L, CR2, CRABP1, CRABP2, CRACD, CRACDL, CRACR2B, CRADD, CRAMP1, CRAT, CRB1, CRB2, CRB3, CRBN, CRCP, CREB1, CREB3,
CREB3L1, CREB3L2, CREB3L4, CREB5, CREBBP, CREBL2, CREBRF, CREBZF, CREG1, CREG2, CRELD1, CRELD2, CREM, CRHR1, CRHR2, CRIM1, CRIP2, CRIP3, CRIPAK, CRIPT, CRIPTO, CRISPLD1, CRISPLD2, CRK, CRKL,
CRLF1, CRLF3, CRLS1, CRMP1, CRNKL1, CROCC2, CROT, CRPPA, CRTAC1, CRTAP, CRTC1, CRTC2, CRTC3, CRX, CRY1, CRY2, CRYAB, CRYBA2, CRYBG1, CRYBG2, CRYBG3, CRYGC, CRYGN, CRYL1, CRYM,
CRYZ, CRYZL1, CS, CSAD, CSAG1, CSDC2, CSDE1, CSE1L, CSF1, CSF1R, CSF2, CSF2RA, CSF2RB, CSF3, CSF3R, CSGALNACT1, CSGALNACT2, CSHL1, CSK, CSKMT, CSMD1, CSMD2, CSMD3, CSNK1A1, CSNK1A1L,
CSNK1D, CSNK1E, CSNK1G1, CSNK1G2, CSNK1G3, CSNK2A1, CSNK2A2, CSNK2B, CSPP1, CSRNP1, CSRNP2, CSRNP3, CSRP1, CSRP2, CST3, CST5, CST6, CSTB, CSTF1, CSTF2, CSTF2T, CSTF3, CSTPP1, CT45A10, CT62,
CTAGE1, CTBP1, CTBP2, CTBS, CTC1, CTCF, CTCFL, CTDNEP1, CTDP1, CTDSP1, CTDSP2, CTDSPL, CTDSPL2, CTF1, CTH, CTHRC1, CTIF, CTNNA1, CTNNA2, CTNNA3, CTNNAL1, CTNNB1, CTNNBIP1, CTNNBL1, CTNND1,
CTNND2, CTNS, CTPS1, CTPS2, CTR9, CTRL, CTSA, CTSB, CTSC, CTSD, CTSE, CTSF, CTSH, CTSL, CTSS, CTSV, CTSZ, CTTN, CTTNBP2, CTTNBP2NL, CTU1, CTU2, CTXN1, CTXN2, CUEDC1,
CUEDC2, CUL1, CUL2, CUL3, CUL4B, CUL5, CUL7, CUL9, CUTA, CUTC, CUX1, CUX2, CUZD1, CWC15, CWC22, CWC25, CWC27, CWF19L1, CWF19L2, CWH43, CX3CL1, CXADR, CXCL1, CXCL11, CXCL12,
CXCL17, CXCL2, CXCL3, CXCL5, CXCL6, CXCL8, CXCR2, CXCR4, CXCR6, CXorf38, CXorf58, CXorf65, CXXC1, CXXC4, CXXC5, CYB561, CYB561A3, CYB561D1, CYB5A, CYB5B, CYB5D1, CYB5D2, CYB5R1, CYB5R2, CYB5R3,
CYB5R4, CYB5R5, CYBA, CYBC1, CYBRD1, CYC1, CYCS, CYFIP1, CYFIP2, CYGB, CYLD, CYP11A1, CYP1A1, CYP1B1, CYP20A1, CYP24A1, CYP26A1, CYP26B1, CYP26C1, CYP27A1, CYP27B1, CYP2D6, CYP2J2, CYP2R1, CYP2S1,
CYP2U1, CYP2W1, CYP39A1, CYP3A43, CYP3A5, CYP46A1, CYP4A11, CYP4B1, CYP4F3, CYP4F8, CYP4V2, CYP4X1, CYP51A1, CYP7A1, CYP7B1, CYREN, CYRIB, CYSLTR2, CYSRT1, CYSTM1, CYTH1, CYTH2, CYTH3, CYTIP, CZIB,
DAAM1, DAB1, DAB2, DAB2IP, DACH1, DACT2, DACT3, DAD1, DAG1, DAGLA, DAGLB, DALRD3, DAND5, DAO, DAP, DAP3, DAPK1, DAPK2, DAPK3, DAPL1, DAPP1, DARS1, DARS2, DAW1, DAXX,
DAZAP1, DAZL, DBF4, DBF4B, DBH, DBI, DBNDD2, DBNL, DBP, DBR1, DBT, DBX1, DBX2, DCAF1, DCAF10, DCAF11, DCAF12, DCAF12L2, DCAF13, DCAF15, DCAF16, DCAF17, DCAF4, DCAF4L2, DCAF5,
DCAF6, DCAF7, DCAF8, DCAKD, DCANP1, DCBLD1, DCBLD2, DCC, DCDC2, DCDC2B, DCK, DCLK1, DCLK2, DCLRE1A, DCLRE1B, DCLRE1C, DCN, DCP1A, DCP1B, DCP2, DCPH1, DCST2, DCSTAMP, DCTD, DCTN1,
DCTN2, DCTN4, DCTN5, DCTN6, DCTPP1, DCUN1D2, DCUN1D3, DCUN1D4, DCUN1D5, DCX, DCXR, DDA1, DDAH1, DDAH2, DDB1, DDB2, DDC, DDHD1, DDHD2, DDI2, DDIAS, DDIT3, DDIT4, DDOST, DDR1,
DDR2, DDRGK1, DDT, DDX1, DDX10, DDX11, DDX17, DDX18, DDX19A, DDX19B, DDX20, DDX21, DDX23, DDX24, DDX25, DDX27, DDX28, DDX31, DDX39A, DDX39B, DDX3X, DDX4, DDX41, DDX42, DDX46,
DDX47, DDX49, DDX5, DDX50, DDX51, DDX52, DDX53, DDX54, DDX55, DDX56, DDX59, DDX6, DDX60, DDX60L, DEAF1, DECR1, DECR2, DEDD, DEDD2, DEF6, DEF8, DEFB121, DEFB123, DEFB130A, DEFB133,
DEGS1, DEK, DELE1, DELEC1, DEMA1, DENND10, DENND11, DENND1A, DENND1B, DENND2A, DENND2B, DENND2C, DENND2D, DENND3, DENND4A, DENND4B, DENND4C, DENND5A, DENND5B, DENND6A, DENND6B, DENR, DEPDC1, DEPDC1B, DEPDC4,
DEPDC5, DEPDC7, DEPP1, DEPTOR, DERA, DERL1, DERL2, DERL3, DERPC, DES, DESI1, DESI2, DET1, DEXI, DFFA, DFFB, DGAT1, DGAT2, DGCR2, DGCR6L, DGCR8, DGKA, DGKB, DGKD, DGKE,
DGKG, DGKH, DGKI, DGKQ, DGKZ, DGLUCY, DGUOK, DHCR24, DHCR7, DHDDS, DHDH, DHFR, DHFR2, DHODH, DHPS, DHRS1, DHRS11, DHRS12, DHRS13, DHRS2, DHRS3, DHRS7B, DHRSX, DHTKD1, DHX15,
DHX16, DHX29, DHX30, DHX32, DHX33, DHX34, DHX35, DHX36, DHX38, DHX40, DHX58, DHX8, DHX9, DIABLO, DIAPH1, DIAPH3, DICER1, DIDO1, DIMT1, DIO1, DIO2, DIO3, DIP2A, DIP2B, DIP2C-AS1,
DIPK1A, DIPK1B, DIPK1C, DIPK2A, DIRAS2, DIS3L, DIS3L2, DISC1, DISP1, DISP2, DISP3, DIXDC1, DKC1, DKFZp434P228, DKK1, DKK2, DKK3, DKKL1, DLAT, DLC1, DLD, DLEC1, DLEU1, DLG1, DLG2,
DLG3, DLG4, DLG5, DLGAP1, DLGAP2, DLGAP3, DLGAP4, DLGAP5, DLL1, DLL3, DLL4, DLST, DLX1, DLX2, DLX3, DLX4, DLX5, DLX6, DMAC2L, DMAP1, DMBT1, DMBX1, DMC1, DMD, DMGDH,
DMKN, DMP1, DMPK, DMRT1, DMRT3, DMRTA2, DMRTC2, DMTF1, DMTN, DMWD, DMXL1, DMXL2, DNA2, DNAAF1, DNAAF10, DNAAF11, DNAAF19, DNAAF3, DNAAF4, DNAAF5, DNAAF6, DNAAF8, DNAAF9, DNAH1, DNAH10OS,
DNAH11, DNAH14, DNAH17, DNAH2, DNAH6, DNAH7, DNAH8, DNAI1, DNAI2, DNAI3, DNAI4, DNAI7, DNAJA1, DNAJA2, DNAJA3, DNAJB1, DNAJB11, DNAJB12, DNAJB14, DNAJB2, DNAJB4, DNAJB5, DNAJB6, DNAJB8, DNAJB9,
DNAJC1, DNAJC10, DNAJC11, DNAJC12, DNAJC13, DNAJC14, DNAJC15, DNAJC16, DNAJC17, DNAJC18, DNAJC19, DNAJC2, DNAJC22, DNAJC24, DNAJC25, DNAJC25-GNG10, DNAJC27, DNAJC28, DNAJC3, DNAJC30, DNAJC4, DNAJC5, DNAJC5B, DNAJC6, DNAJC7,
DNAJC8, DNAL1, DNALI1, DNASE1, DNASE1L2, DNASE1L3, DNASE2, DNER, DNHD1, DNLZ, DNM1, DNM1L, DNM2, DNM3, DNMBP, DNMT1, DNMT3A, DNMT3B, DNPEP, DNPH1, DNTTIP1, DNTTIP2, DOC2A, DOCK1, DOCK10,
DOCK11, DOCK2, DOCK3, DOCK4, DOCK5, DOCK6, DOCK7, DOCK8, DOCK8-AS1, DOCK9, DOHH, DOK1, DOK2, DOK3, DOK4, DOK5, DOK6, DOK7, DOLK, DONSON, DOP1A, DOP1B, DORIP1, DOT1L, DPAGT1,
DPEP1, DPEP2, DPEP2NB, DPEP3, DPF1, DPF3, DPH1, DPH2, DPH3, DPH5, DPH6, DPH7, DPM1, DPM2, DPM3, DPP10, DPP3, DPP4, DPP6, DPP7, DPP8, DPP9, DPPA2, DPPA4, DPY19L1,
DPY19L3, DPY19L4, DPY30, DPYD, DPYS, DPYSL2, DPYSL3, DPYSL4, DPYSL5, DQX1, DR1, DRAM1, DRAM2, DRAP1, DRAXIN, DRC10, DRC11, DRC11L, DRC12, DRC2, DRC3, DRC4, DRC5, DRC8, DRC9,
DRD1, DRD2, DRD3, DRD4, DRG1, DRG2, DRGX, DROSHA, DSC2, DSC3, DSCAM, DSCAML1, DSCC1, DSCR4, DSCR8, DSE, DSEL, DSG2, DSN1, DSP, DST, DSTN, DSTYK, DTD1, DTD2,
DTHD1, DTL, DTNA, DTNB, DTNBP1, DTWD1, DTWD2, DTX1, DTX3, DTX3L, DTX4, DTYMK, DUOXA1, DUOXA2, DUS1L, DUS2, DUS3L, DUS4L, DUSP1, DUSP10, DUSP11, DUSP12, DUSP13B, DUSP14, DUSP16,
DUSP18, DUSP19, DUSP2, DUSP21, DUSP22, DUSP23, DUSP26, DUSP28, DUSP29, DUSP3, DUSP4, DUSP5, DUSP6, DUSP7, DUSP8, DUT, DUXA, DUXB, DVL1, DVL2, DVL3, DXO, DYDC1, DYM, DYNC1H1,
DYNC1I2, DYNC1LI1, DYNC1LI2, DYNC2H1, DYNC2I1, DYNC2I2, DYNC2LI1, DYNLL1, DYNLL2, DYNLRB1, DYNLRB2, DYNLT1, DYNLT2, DYNLT2B, DYNLT3, DYNLT4, DYNLT5, DYRK1A, DYRK1B, DYRK2, DYRK3, DYRK4, DYSF, DZANK1, DZIP1,
DZIP1L, DZIP3, E2F1, E2F2, E2F3, E2F4, E2F5, E2F6, E2F7, E2F8, E4F1, EAF1, EAF2, EAPP, EARS2, EBAG9, EBF1, EBF2, EBF3, EBF4, EBLN2, EBNA1BP2, EBPL, ECD, ECE1
